Organism: Danio rerio
Source: ZFIN single-gene phenotypes, by affected structure or process
Aspect: zebrafish anatomy
Further genes annotated only to more specific terms: 1368

Genes whose perturbation gives this phenotype (125):
- acvr1l (activin A receptor, type 1 like): (quality) acvr1l<m100/m100> (AB) ZDB-PUB-060503-2; (quality) acvr1l<tm110b/tm110b> (TU) ZDB-PUB-060503-2
- atp6v0ca (ATPase H+ transporting V0 subunit ca): (quality) atp6v0ca<hi1207Tg> ZDB-PUB-060503-2
- bmp1a (bone morphogenetic protein 1a): (quality) bmp1a<ty69> ZDB-PUB-060503-2; (quality) bmp1a<tz252> ZDB-PUB-060503-2; (quality) bmp1a<tf5> ZDB-PUB-060503-2; 4 more
- bob: (quality) bob<tu255a/tu255a> ZDB-PUB-060503-2
- bot: (quality) bot<m663> (AB) ZDB-PUB-060503-2
- brk: (quality) brk<m452> (AB) ZDB-PUB-060503-2
- capzb (capping actin protein of muscle Z-line subunit beta): (quality) capzb<hi1858bTg> ZDB-PUB-060503-2
- cdh2 (cadherin 2, type 1, N-cadherin (neuronal)): (quality) cdh2<fr7/fr7> ZDB-PUB-060503-2; (quality) cdh2<r210/r210> ZDB-PUB-060503-2
- chrd (chordin): (quality) chrd<b215> ZDB-PUB-060503-2
- clint1a (clathrin interactor 1a): (quality) clint1a<hi2558Tg> ZDB-PUB-060503-2; (quality) clint1a<hi1520Tg> ZDB-PUB-060503-2
- col1a1a (collagen, type I, alpha 1a): (quality) col1a1a<tt281> ZDB-PUB-060503-2
- copa (coat protein complex I subunit alpha): (quality) copa<m456/m456> (AB) ZDB-PUB-060503-2
- cpsf4 (cleavage and polyadenylation specific factor 4): (quality) cpsf4<hi1Tg> (AB) ZDB-PUB-060503-2
- cpt: (quality) cpt<m70> (AB) ZDB-PUB-060503-2; (quality) cpt<m282> (HK/AB) ZDB-PUB-060503-2; (quality) cpt<m346> (AB) ZDB-PUB-060503-2; 1 more
- csm: (quality) csm<tr279> ZDB-PUB-060503-2
- csnk1a1 (casein kinase 1, alpha 1): (quality) csnk1a1<hi2069Tg> ZDB-PUB-060503-2; (quality) csnk1a1<hi1002Tg> ZDB-PUB-060503-2
- ctr: (quality) ctr<p50adb> (AB/TU) ZDB-PUB-060503-2
- dad: (quality) dad<m549> (AB) ZDB-PUB-060503-2
- ddf: (quality) ddf<tc289> ZDB-PUB-060503-2; (quality) ddf<tj6> ZDB-PUB-060503-2; (quality) ddf<ta50> ZDB-PUB-060503-2; 1 more
- dns: (quality) dns<te350> ZDB-PUB-060503-2
- dri: (quality) dri<mi98> ZDB-PUB-060503-2
- dul: (quality) dul<th34> ZDB-PUB-060503-2
- edar (ectodysplasin A receptor): (quality) edar<te370f> ZDB-PUB-060503-2
- ext2 (exostosin glycosyltransferase 2): (quality) ext2<to79c/to79c> ZDB-PUB-060503-2; (quality) ext2<tw25e/tw25e> ZDB-PUB-060503-2; (quality) ext2<to273b/to273b> ZDB-PUB-060503-2; 1 more
- extl3 (exostosin like glycosyltransferase 3): (quality) extl3<tm70g/tm70g> ZDB-PUB-060503-2; (quality) extl3<tp67z/tp67z> ZDB-PUB-060503-2; (quality) extl3<tw24/tw24> ZDB-PUB-060503-2; 5 more
- fgf24 (fibroblast growth factor 24): (quality) fgf24<tm127c/tm127c> ZDB-PUB-060503-2; (quality) fgf24<t22030/t22030> ZDB-PUB-060503-2
- fras1 (Fraser extracellular matrix complex subunit 1): (quality) fras1<te262d> ZDB-PUB-060503-2; (quality) fras1<tr274> ZDB-PUB-060503-2; (quality) fras1<tj16> ZDB-PUB-060503-2; 1 more
- frem1a (Fras1 related extracellular matrix 1a): (quality) frem1a<tp226> ZDB-PUB-060503-2; (quality) frem1a<tr240> ZDB-PUB-060503-2; (quality) frem1a<tq266c> ZDB-PUB-060503-2; 9 more
- frem2a (FRAS1 related extracellular matrix 2a): (quality) frem2a<ta90> ZDB-PUB-060503-2
- fuh: (quality) fuh<tf244x> (TU) ZDB-PUB-060503-2
- ful: (quality) ful<m133/m133> (AB) ZDB-PUB-060503-2
- gja1b (gap junction protein alpha 1b): (quality) gja1b<b123> (AB) ZDB-PUB-060503-2; (quality) gja1b<j7e1/j7e1> ZDB-PUB-060503-2; (quality) gja1b<j7e3/j7e3> ZDB-PUB-060503-2; 1 more
- hand2 (heart and neural crest derivatives expressed 2): (quality) hand2<c99/c99> ZDB-PUB-060503-2
- hmcn1 (hemicentin 1): (quality) hmcn1<tn210> ZDB-PUB-060503-2; (quality) hmcn1<tm68> ZDB-PUB-060503-2; (quality) hmcn1<tt231> ZDB-PUB-060503-2; 20 more
- itga3b (integrin subunit alpha 3b): (quality) itga3b<tj2b> ZDB-PUB-060503-2; (quality) itga3b<tz296> ZDB-PUB-060503-2
- kcnk5b (potassium two pore domain channel subfamily K member 5b): (quality) kcnk5b<ty86d/ty86d> ZDB-PUB-060503-2
- kremen1 (kringle containing transmembrane protein 1): (quality) krm<tc227d> ZDB-PUB-060503-2
- lama5 (laminin subunit alpha 5): (quality) lama5<tc17> ZDB-PUB-060503-2; (quality) lama5<tr206b> ZDB-PUB-060503-2; (quality) lama5<tm55> ZDB-PUB-060503-2; 2 more
- llgl2 (LLGL scribble cell polarity complex component 2): (quality) llgl2<to6/to6> ZDB-PUB-060503-2
- lof: (quality) lof<dt2> ZDB-PUB-060503-2
- mer: (quality) mer<dto22> (TU) ZDB-PUB-060503-2
- myo5b (myosin VB): (quality) myo5b<tk38> ZDB-PUB-060503-2; (quality) myo5b<tt221> ZDB-PUB-060503-2; (quality) myo5b<tk34a> ZDB-PUB-060503-2
- nbl1 (NBL1, DAN family BMP antagonist): (quality) dan<m325> (AB) ZDB-PUB-060503-2
- parvaa (parvin, alpha a): (quality) parvaa<hi1320Tg> ZDB-PUB-060503-2
- pbx4 (pre-B-cell leukemia transcription factor 4): (quality) pbx4<hi933Tg> ZDB-PUB-060503-2; (quality) pbx4<hi1126Tg> ZDB-PUB-060503-2
- prdm1a (PR domain containing 1a, with ZNF domain): (quality) prdm1a<tp39/tp39> ZDB-PUB-060503-2
- ptch1 (patched 1): (quality) ptch1<tj222/tj222> ZDB-PUB-060503-2
- reg5: (quality) reg5<b263> (AB) ZDB-PUB-060503-2
- reg6: (quality) reg6<b264> (AB) ZDB-PUB-060503-2
- ric1 (RIC1 homolog, RAB6A GEF complex partner 1): (quality) ric1<m715> (AB) ZDB-PUB-060503-2; (quality) ric1<m641> (AB) ZDB-PUB-060503-2; (quality) ric1<m713> (AB) ZDB-PUB-060503-2; 1 more
- scfd1 (sec1 family domain containing 1): (quality) scfd1<zp2/zp2> (AB, SJD) ZDB-PUB-060503-2
- sec23a (Sec23 homolog A, coat complex II component): (quality) sec23a<m299/m299> (AB) ZDB-PUB-060503-2
- sec24d (SEC24 homolog D, COPII coat complex component): (quality) sec24d<m494> (AB) ZDB-PUB-060503-2; (quality) sec24d<m137> (AB) ZDB-PUB-060503-2; (quality) sec24d<m606> (AB) ZDB-PUB-060503-2; 2 more
- shha (sonic hedgehog signaling molecule a): (quality) shha<tbx392/tbx392> ZDB-PUB-060503-2; (quality) shha<tq252/tq252> ZDB-PUB-060503-2; (quality) shha<tbq70> ZDB-PUB-060503-2
- smad5 (SMAD family member 5): (quality) smad5<ta206/ta206> ZDB-PUB-060503-2; (quality) smad5<tx223/tx223> ZDB-PUB-060503-2; (quality) smad5<dtc24/dtc24> (TU) ZDB-PUB-060503-2; 2 more
- smo (smoothened, frizzled class receptor): (quality) smo<hi1640Tg> ZDB-PUB-060503-2; (quality) smo<hi229Tg> ZDB-PUB-060503-2
- spint1a (serine peptidase inhibitor, Kunitz type 1 a): (quality) spint1a<hi2217Tg> ZDB-PUB-060503-2
- sto: (quality) sto<td11> ZDB-PUB-060503-2
- szl (sizzled): (quality) szl<tz209/tz209> ZDB-PUB-060503-2; (quality) szl<tm305/tm305> ZDB-PUB-060503-2
- tbx16 (T-box transcription factor 16): (quality) tbx16<m423/m423> (AB) ZDB-PUB-060503-2; (quality) tbx16<b104/b104> (AB) ZDB-PUB-060503-2
- tll1 (tolloid-like 1): (quality) tll1<tb241c/tb241c> (TU) ZDB-PUB-060503-2; (quality) tll1<tt203a/tt203a> (TU) ZDB-PUB-060503-2; (quality) tll1<tm124/tm124> (TU) ZDB-PUB-060503-2; 4 more
- trim33 (tripartite motif containing 33): (quality) trim33<tc239b/tc239b> ZDB-PUB-060503-2; (quality) trim33<tz276/tz276> ZDB-PUB-060503-2; (quality) trim33<tc246b/tc246b> ZDB-PUB-060503-2; 5 more
- ttk (ttk protein kinase): (quality) ttk<zp1/zp1> ZDB-PUB-060503-2
- tut: (quality) tut<tg30> ZDB-PUB-060503-2
- unm_dtbe4: (quality) unm_dtbe4<dtbe4> (TU) ZDB-PUB-060503-2
- unm_m105: (quality) unm_m105<m105> (AB) ZDB-PUB-060503-2
- unm_m110: (quality) unm_m110<m110> (AB) ZDB-PUB-060503-2
- unm_m142: (quality) unm_m142<m142> (AB) ZDB-PUB-060503-2
- unm_m176: (quality) unm_m176<m176> (AB) ZDB-PUB-060503-2
- unm_m180: (quality) unm_m180<m180> (AB) ZDB-PUB-060503-2
- unm_m191: (quality) unm_m191<m191> (AB) ZDB-PUB-060503-2
- unm_m196: (quality) unm_m196<m196> (AB) ZDB-PUB-060503-2
- unm_m197: (quality) unm_m197<m197> (AB) ZDB-PUB-060503-2
- unm_m203: (quality) unm_m203<m203> (AB) ZDB-PUB-060503-2
- unm_m212: (quality) unm_m212<m212> (AB) ZDB-PUB-060503-2
- unm_m258: (quality) unm_m258<m258> (AB) ZDB-PUB-060503-2
- unm_m272: (quality) unm_m272<m272> (AB) ZDB-PUB-060503-2
- unm_m278: (quality) unm_m278<m278> (AB) ZDB-PUB-060503-2
- unm_m326: (quality) unm_m326<m326> (AB) ZDB-PUB-060503-2
- unm_m352: (quality) unm_m352<m352> (AB) ZDB-PUB-060503-2
- unm_m360: (quality) unm_m360<m360> (AB) ZDB-PUB-060503-2
- unm_m361: (quality) unm_m361<m361> (AB) ZDB-PUB-060503-2
- unm_m366: (quality) unm_m366<m366> (AB) ZDB-PUB-060503-2
- unm_m375: (quality) unm_m375<m375> (AB) ZDB-PUB-060503-2
- unm_m382: (quality) unm_m382<m382> (AB) ZDB-PUB-060503-2
- unm_m387: (quality) unm_m387<m387> (AB) ZDB-PUB-060503-2
- unm_m399: (quality) unm_m399<m399> (AB) ZDB-PUB-060503-2
- unm_m437: (quality) unm_m437<m437> (AB) ZDB-PUB-060503-2
- unm_m459: (quality) unm_m459<m459> (AB) ZDB-PUB-060503-2
- unm_m463: (quality) unm_m463<m463> (AB) ZDB-PUB-060503-2
- unm_m483: (quality) unm_m483<m483> (AB) ZDB-PUB-060503-2
- unm_m565: (quality) unm_m565<m565> (AB) ZDB-PUB-060503-2
- unm_m572: (quality) unm_m572<m572> (AB) ZDB-PUB-060503-2
- unm_m63: (quality) unm_m63<m63> (AB) ZDB-PUB-060503-2
- unm_m637: (quality) unm_m637<m637> (AB) ZDB-PUB-060503-2
- unm_m64: (quality) unm_m64<m64> (AB) ZDB-PUB-060503-2
- unm_m658: (quality) unm_m658<m658> (AB) ZDB-PUB-060503-2
- unm_m668: (quality) unm_m668<m668> (AB) ZDB-PUB-060503-2
- unm_m676: (quality) unm_m676<m676> (AB) ZDB-PUB-060503-2
- unm_m694: (quality) unm_m694<m694> (AB) ZDB-PUB-060503-2
- unm_m708: (quality) unm_m708<m708> (AB) ZDB-PUB-060503-2
- unm_m710: (quality) unm_m710<m710> (AB) ZDB-PUB-060503-2
- unm_m719: (quality) unm_m719<m719> (AB) ZDB-PUB-060503-2
- unm_m738: (quality) unm_m738<m738> (AB) ZDB-PUB-060503-2
- unm_m756: (quality) unm_m756<m756> (AB) ZDB-PUB-060503-2
- unm_m77: (quality) unm_m77<m77> (AB) ZDB-PUB-060503-2
- unm_m779: (quality) unm_m779<m779> (AB) ZDB-PUB-060503-2
- unm_m80: (quality) unm_m80<m80> (AB) ZDB-PUB-060503-2
- unm_m90: (quality) unm_m90<m90> (AB) ZDB-PUB-060503-2
- unm_s245: (quality) unm_s245<s245> ZDB-PUB-060503-2
- unm_s273: (quality) unm_s273<s273> ZDB-PUB-060503-2
- unm_tc327d: (quality) unm_tc327d<tc327d> ZDB-PUB-060503-2
- unm_te309: (quality) unm_te309<te309> ZDB-PUB-060503-2
- unm_tf18c: (quality) unm_tf18c<tf18c> ZDB-PUB-060503-2
- unm_th209g: (quality) unm_th209g<th209g> ZDB-PUB-060503-2
- unm_th240c: (quality) unm_th240c<th240c> ZDB-PUB-060503-2
- unm_ti205: (quality) unm_ti205<ti205> ZDB-PUB-060503-2
- unm_ti216d: (quality) unm_ti216d<ti216d> ZDB-PUB-060503-2
- unm_tk263: (quality) unm_tk263<tk263> ZDB-PUB-060503-2
- unm_tm109: (quality) unm_tm109<tm109> ZDB-PUB-060503-2
- unm_tm143c: (quality) unm_tm143c<tm143c> ZDB-PUB-060503-2
- unm_tq289b: (quality) unm_tq289b<tq289b> ZDB-PUB-060503-2
- unm_ts294b: (quality) unm_ts294b<ts294b> ZDB-PUB-060503-2
- unm_ty40: (quality) unm_ty40<ty40> ZDB-PUB-060503-2
- uxs1 (UDP-glucuronate decarboxylase 1): (quality) uxs1<hi954Tg> ZDB-PUB-060503-2

Phenotype: surface structure
Organism subdivision which is the collection of anatomical structures on the body surface.
Identifier: ZFA:0000292
Synonyms: surface structures
Parent terms: is a organism subdivision
Child terms with annotated genes: median fin fold (85); proctodeum (11); fin (758); scale (74); vent (1); integument (711); mouth (59); naris (2); opercular flap (75); barbel (6); urogenital papilla (3); stomodeum (4); fin bud (41); melanophore stripe (84); caudal fin upper lobe (8); caudal fin lower lobe (4); breeding tubercle (4); jaw flap (2); lip (2)
